# PMC2836122__F2

Organism: Homo sapiens
Source: Harmonizome dataset PFOCR Pathway Figure Associations 2023
Set type: pathway

Cytokine signaling through the JAK/STAT pathway (Pathway Figure Optical Character Recognition, )

Genes (10):
IFNGR2 IFNGR1 STAT3 STAT1 SOCS1 LIFR SOCS3 IFNAR1 IFNAR2 LIF

Study: PMC2836122
Link: https://pfocr.wikipathways.org/figures/PMC2836122__F2.html
